Leukoencephalopathy-thalamus and brainstem anomalies-high lactate syndrome ORPHA:314051
Homo sapiens, Enrichr library Orphanet Augmented 2021

Set type: genes associated with a disease
Resource: http://www.orphadata.org/

Genes (101):
AARS1, ABCF2, AFG3L2, AHCY, ALDH18A1, ALDH1B1, C1QBP, CCT3, CCT6A, CCT7, CDC25A, COA7, CSE1L, DARS2, DDB1, DLAT, DNAAF5, DNAJA3, DNAJC11, DSCC1, EARS2, EIF3B, ELAC2, FARSB, FKBP4,
GART, GCN1, GCSH, GEMIN5, GNPNAT1, GOT2, GTF3C4, HACD3, HSP90AB1, HSPA9, HSPD1, IARS1, IARS2, ICMT, IMMT, IMPDH2, IPO5, JPT2, LARS2, LRPPRC, MCM4, MLEC, MRPL19, MRPL3, MRPS16,
MRPS27, MRTO4, MTHFD1, NARS2, NAT10, NDC1, NLE1, NME1, NOC2L, NOLC1, PAICS, PARS2, PDCD11, PFAS, PGAM5, PHB1, POFUT1, POLR1A, POLR1B, PPIL1, PRMT5, PSMD3, PUS7, PYCR1, RAN,
RPL7L1, RUVBL1, RUVBL2, SAE1, SEPHS1, SF3B3, SSRP1, STIP1, TEDC2, THOP1, TMEM177, TMEM97, TOMM40, TOMM70, TRAP1, TSR1, TUBG1, TWNK, UBFD1, UCK2, UNG, URB2, USP5, WDR5, XPO5,
XPOT
